# CTCF RETINALPIGMENTEPITHELIALCELL HG19

Organism: Homo sapiens
Source: ChEA3, ENCODE ChIP-seq library
Content: genes bound by the factor in one ENCODE ChIP-seq experiment

Putative targets (2141):
SLC35B2, XKR8, CHD1L, ERP29, BTBD1, TP53BP2, AKAP12, ACKR3, DHX34, ST6GALNAC2, MDP1, KIAA1191, KCNF1, SYNM, EEF1AKMT2, P4HA3, ZNF425, MED4, TBC1D25, LINC00323, ECE2, ECHDC2, SORL1, TDRD7, LRIF1,
ARL2-SNX15, SOCS2, ZNF212, GULP1, AJUBA, TBX21, RPS19, FLNB, SCG2, PPA2, SGCE, ATP5ME, PF4V1, TTLL4, PHAX, TMCO6, MYO18A, RCC2, HTR7, UBE3D, MINDY2, SSNA1, BAZ1B, NOB1, SPATA2L,
PPT1, APBA3, KRIT1, SLC9A5, PRIMPOL, ZNF627, CCDC87, MAP6D1, MOXD1, TMEM170A, LSM11, ABLIM3, CCDC144CP, PRSS30P, CATSPERT, HINT1, PGAM1, RGS9, CEP120, KHDC1, RSPO2, CRYBB2P1, DCLRE1B, BTD, MLNR,
ARHGEF2, SNX19, HIC1, EI24, GOT2, HSD17B6, HECTD2, APBB2, GATA6, PRKAB1, RCAN2, POFUT1, PRODH, SRGAP3, TAFA4, OTUD3, PKNOX2, RPL36A-HNRNPH2, RPS4X, SH3GLB1, HSF2, GPCPD1, CYB5A, CASP10, GH2,
GLB1L3, SRGAP1, IDH3G, SRSF4, ALDH5A1, CGRRF1, TBX1, COX15, SLC16A14, ZNF638, TYSND1, EXOG, PSMD9, MAN2A2, ATP6V0D1, ZC3H13, ZNF319, PLAGL2, SLC44A3, LMO1, DTD1, DNAAF1, QRFP, CATSPERG, ZC3H7B,
HEATR6, TOX4, STOML1, ASB6, TMBIM1, DEF6, PEG10, PELI1, MRPL34, TOM1, CILK1, FAM66D, MIR4645, RND1, IARS1, DYNLT5, UBASH3B, ACBD6, GRIN3B, PPIL4, RERG, ARMC5, FRG1BP, HCG25, FITM2,
GDF6, DECR2, CD82, PAIP2, MIR3648-1, UBXN2B, CEP57L1, KLHL27, ATP8B5P, CPEB3, ALG13, NBN, AXIN1, DGAT1, KIF21A, PCDHB7, EHD2, PPM1F, MSL1, TBC1D20, C1QBP, EPHA1, TP53, MAT2B, PISD,
ZNF585B, BNIP3L, COQ10A, ATP7A, CHRNB1, TUBGCP6, RAB5B, CDS2, RTN4R, AGAP2-AS1, TOMM22, HAUS7, ALCAM, CAB39L, TMEM272, NFKBIA, CNIH1, SPG11, SLC27A2, KCNJ11, GUCY2EP, CHMP5, WDR70, TBC1D9B, LHFPL5,
COL6A4P1, TRIM61, ITGA10, PPARG, PPARD, KIAA1328, FAM131C, GABPB2, ZNF502, EMID1, HS3ST3B1, RPIA, NOMO1, ZNF559-ZNF177, FAM66B, IVNS1ABP, RBM45, SVIP, ZNF221, TEF, MDM2, MZT2A, TIPARP-AS1, TPH2, EPHB1,
TCAM1P, PALM3, HOMER3, CDC27, RRP8, TMBIM6, NELFA, KCTD19, FAM161B, VTA1, REPS1, COCH, CXCL3, NLRX1, SLC25A48, PCDHGB7, ZC3H12C, GTF2F1, KIZ, CRIPT, CDK5RAP3, ZNF219, DAB1, ACBD5, KCTD12,
GOSR1, NECAP2, ALKBH5, PARL, GRAMD1C, WDR41, PDRG1, GMPS, CES3, ZNF585A, PRPF6, ZNF525, C2CD5, ODAD1, RARS1, VCF1, SHBG, GLUD2, KIF22, BLM, SRSF9, PSMD13, SLC30A10, SHOC2, STIP1,
VCF2, MCFD2, MORN4, MELTF-AS1, GATB, REV1, TMPRSS12, PCTP, CENPA, CDCA8, RPS3, DCUN1D4, TNFRSF10A, TOMM20L, ZNF783, BRD7, ZNF180, TTC7B, PINK1, MIEN1, GAA, COG8, PRDM1, EIF5B, ZNF354B,
THAP2, ADSS2, HIF1AN, PPP1R9A, RNF214, FXR1, CDCA7, OSGEPL1, BBS10, CRB2, CDH2, TTC27, RGPD8, SCARA5, UBR7, SLC39A1, ERLIN2, MCIDAS, RASGRF2, MLLT11, ARHGAP29, AMFR, EPB41L4A-AS1, ARL2, CLXN,
DRAM1, HSD17B11, ZNF746, SF3A3, TRPM7, TNFRSF11A, ELOVL2, MMACHC, TSPAN6, TRAF1, SRM, ZNF462, PRDM5, HNRNPK, MAPK1, KCNT1, TTC33, NCOA3, SLC19A1, XTBD1, ZNF398, ARPC1A, ZNF490, ZBTB33, RSL24D1,
MRGPRF, SH3GL1, MYSM1, SLC25A22, RWDD4, ZNF280A, ANKS6, CDC42BPG, CEP135, MAPK14, N4BP2, NDUFA6, DYNC2H1, HEATR5A, MCM3AP-AS1, COMTD1, PCDHAC1, CNNM3, GRIN2C, TAMM41, CSDE1, RNF6, PLCB3, STARD8, SNX18,
PIN1, BBS12, SLC39A3, SECISBP2L, NUP50, MAP4K5, LMTK2, SETD1A, CTPS1, IRAK4, ZDHHC1, TRIB2, SLC26A6, ZNF548, KDM3B, TREX1, TRO, NIP7, RCOR3, MICU3, SLC30A9, TMC7, ACYP2, SHTN1, GRK2,
MAST1, FLRT3, MIR197, CDK20, IFITM2, TRIM14, IER2, CGB1, BRWD3, STIM2, RAB21, MTMR6, CADM1, MIR4515, ALPL, LIN9, RASGRP1, DDX10, LRRC42, USP2, C1S, HACD1, RABIF, KRT20, H6PD,
SNRPD1, NUCB1, ANKH, RBM48, ACVR1C, TPM1, PKN3, MECR, CDH11, TFAM, DPP9, SLC35G2, HM13, INSYN2B, PDS5A, PXDC1, AARS2, DAPK1, C2CD3, TUBGCP5, SUMF2, ODAD3, CAGE1, PCDHGB3, VIRMA,
ABHD3, UBA6-DT, COL21A1, SYNRG, RPL36A, MAP3K6, HDAC11, GALNT4, CDKN2B, EPDR1, ATPAF2, SPATA20, WIF1, RPL23AP82, GUCY1B1, IGFBP5, RPP14, CPE, PCGEM1, NRTN, CCDC144NL, NFE2L3, VPS37D, SAR1B, ASB8,
TIPRL, LAMC2, POLR3B, SARAF, SCAP, DRC2, BOLA3, ZNF786, TMEM208, AP4B1, NDUFV1, RAB11FIP2, QDPR, RPS15, VRK2, NMUR1, NBPF10, FXR2, KRT15, ILK, DDOST, PTPN18, NDUFB3, NPY1R, MBD2,
STAG2, RORA, HACL1, MKNK1, ZNF503, WDR33, C1RL, ELMOD2, ZRANB2, GTPBP4, BTBD17, RINT1, YTHDF2, PSMB4, CAMLG, NKIRAS1, OXTR, BEND3, DUSP18, SORCS2, NPNT, LIMK2, KCTD18, NEK5, CAPN1,
KLHL3, NTRK2, RGMB, ARHGAP5, NUS1, ACAT1, TNR, CETN4P, SNRPE, VTI1A, RHOT1, NMT2, SPEF2, PDCD11, KIFAP3, LRRC8C, MARCHF5, RP9P, SUFU, LRWD1, GINS4, CNNM4, ACER2, PRDX3, INPP5E,
PSMD11, GALNT18, EDN1, PRKCQ, FHIP2A, GGT7, MGAT2, NHLRC1, IFI35, GDPD2, RAB24, CATSPERD, SEC14L1, SLC6A15, RNF43, CXCL2, H1-1, DOP1A, EXOSC6, FRY, TMTC4, ELMO2, TMEM51, C2CD4B, NOL7,
PHKG1, YLPM1, UTP25, ZNF503-AS2, PPP4R3B, SLC11A2, ATM, FBXL9P, RMDN1, ZNF611, SNAI3-AS1, TSEN2, ELAVL4, MYO1D, MYC, CDC37L1, MYO5B, PTPRM, HIVEP3, PCSK5, BNC2, UBAC1, ULK3, CCBE1, DDX47,
DYNC2I1, RPL5, KCNK5, MRPL52, SMPD2, RPL10L, UBE2O, KCNJ6, CDKN3, GGNBP1, ZNF829, MTNR1B, VPS4A, COL8A2, NXPH3, MRPL58, SLC20A1, RBM17, MDC1, NSG2, MACC1, RAB11A, PLPP3, COQ2, FBXO6,
PXN, PCNX1, CBLC, PRRC2C, GPR3, FAM181B, SLC12A2, ZEB2, MIR3939, CAV1, OR51E2, ZNF385A, SLC14A2, GDPD1, CAPZA2, ALG6, NABP2, XPNPEP3, NUDT22, QSER1, MLLT10P1, RWDD3, SNAPC5, UQCRQ, FGFR4,
RPL11, SLC16A12, NDUFB10, SNX2, POMT2, ZNF767P, SLC37A2, NAA80, DIAPH1, UBQLN4, CASD1, DENR, NSMCE4A, CENPF, ZBTB39, DAPK3, RUFY2, SGCZ, LRRC8C-DT, SNORD50A, PDSS2, HMGB3P1, PIPOX, SUGT1P3, IPO9,
PPIF, IGF1, KRT7, GALNT11, DUSP12, KCTD6, FCHO2, SLC29A3, BACH2, TAF1B, NTHL1, HECW2, CRLF3, B3GALNT2, SEPTIN2, ACP2, HSD3B7, NOXA1, USP4, ABCA3, GOLM1, PRKCA, MED12L, NPY2R, LPGAT1,
PIGC, PMPCB, SRSF3, TXNRD1, GPRC5A, PRICKLE3, CD8A, NMB, SNAR-G1, BOLA3-DT, FIBP, LSM4, OCIAD2, PNPLA4, PTGER1, LUC7L2, ATP6V0E2, SPOPL, SPRYD7, MALL, ST13, GTPBP10, RADIL, ERMP1, KCNIP4,
TMEM223, KRT17, MMP14, SIPA1, CHAC2, CCDC83, KIF20B, FAM47E-STBD1, INO80D, GPATCH2, ALKBH2, TUFM, CEBPB, CLTB, ABCA17P, BORCS5, FRS3, HOXC10, RSPH4A, DDX52, TADA2B, PYROXD1, SNORD124, PCDHB10, MRPL16,
MRPL39, NOP10, ZNF568, UBR2, ANKRD20A5P, ADRA1B, IFI27L2, FBXL8, MTHFS, CBLN2, FRG1, SGK1, CYB561D1, SSBP4, COPS8, RGS7BP, LRRTM4, SNX17, PARK7, ZNF620, ZNF670-ZNF695, IL6R, ALAD, CREB3L4, RPS20,
HS3ST1, EIF2D, ZFAND4, AKR1B1, PKIG, OCLN, ZNF697, KIFBP, METAP1, MIR636, PCDHGA11, CISH, ANKRD18DP, TSPAN16, LMBRD1, POLDIP3, R3HCC1, GYS1, ITPK1, LYPD6, ZNF256, CCPG1, SELL, EP300, RALGAPA1,
RIDA, ANTXR1, GLIPR1L1, ASNSD1, NDST3, BTC, FUZ, DNMT3A, SLC19A2, CLU, RHCG, STK4, SIRT4, GNPTAB, ANKK1, PRR14L, NAA20, ZNF34, IMP4, KIF26B, APBB1, TMEM106A, CALHM5, SKIC3, XPR1,
RNF144A, PON3, FARS2, ANGPT2, IQCC, DNAJC9, OVCA2, POP1, HEBP2, ULBP1, FGFBP2, RHOC, DPH7, MTCH2, TSC22D3, RNF217-AS1, STEAP1, CXADR, PRKAG1, NOTUM, RELT, CLTA, MIR22, TFIP11, PUS7L,
SPINK2, CRKL, ZNF341, GJC3, TICAM2, FXN, DMAC2, RNF152, TSLIG3C, SLC35A1, GUSBP1, RAB27B, SEMA3F, PIERCE2, RAB14, BOLL, RPSA, ABCB7, MICAL3, PPME1, ROMO1, GPRC5B, ZNF280C, CNPY1, TAF1C,
SLC25A4, CREG2, MIR130A, DENND4B, ABCE1, TMEM44, MCL1, ZC3H10, ZNF814, SCARNA2, CDC42SE1, GPR37L1, CPSF1, MED23, SLC36A1, SAAL1, CNOT10, MRPL19, TLE3, KITLG, PHTF2, PRTFDC1, PCDHGB1, KDELR1, FBXO46,
AANAT, CHN1, PTGS2, GSS, ZNF282, TRPC4AP, TM7SF3, STK32A, SDHAP3, NADK2, DDN, B4GALNT1, TNS1, VPS18, NIPSNAP2, ALG10, ARSK, METTL2A, SMARCD1, SLC22A17, CX3CL1, IRAG1-AS1, FAF1, STK17B, MIR4521,
SFI1, METTL2B, NXPH1, NID1, STAU2, CLGN, TGM2, PIH1D2, TMEM150C, MELTF, TLCD1, MIR330, KY, NCKIPSD, LINC00240, PIH1D1, BACE1, CCDC144A, PARP16, B3GALT4, EIF3G, SPTSSB, CT62, LMBR1L, FAM66C,
PCP4, SMPDL3B, MREG, MYO3A, ZNF266, MOB1B, NR4A3, KAT5, FAM149B1, MUS81, MIR1915, AHCYL1, NFS1, NAE1, PDGFD, EIF4EBP3, ZDHHC6, ANK3, TACR1, EXTL3, RNLS, MEAF6, ERAP1, SLC9A4, VPS13D,
TGFBI, VPS13C, NDUFAB1, IGBP1, GUK1, RPL26, STARD10, FAM76A, PDE3B, ITGB3, BIK, LATS2, FMNL2, OS9, PPOX, MAP2K1, AAAS, DECR1, SNORA52, SNAR-G2, FBXO7, TMBIM4, TDRKH, GRIN3A, SDHD,
GEMIN4, LINC02389, TLR10, HDDC3, ZNF691, LIX1, ADAM32, RPL39L, SLC61A1, PTPRK, RAD51D, GRPR, P4HTM, RPS3A, AMDHD1, ZFP64, RPS26, CAMK2D, DIP2B, ECD, SPOCK1, ATF7IP, MFSD11, PPIB, REEP5,
H3C2, HEXIM2, GSTP1, CXCL5, MIF4GD, ZNF354A, FGF7, DPEP3, TPD52L1, PSMA1, ANKRD17, MTERF1, PRSS50, ENDOG, AQR, C1R, TMX1, PYGO2, CREBBP, PLCB2, NOP14, ATP6V1D, RIF1, RGS22, HNRNPU,
EIF2S1, MYO5A, SEMA3E, RNF224, INTS1, CYP7B1, YME1L1, ZNF593, RPL10A, RUBCN, PPP1R14A, CISD3, GNAS, TIMM8B, MAPK8IP3, MRPS30, TMC5, ITM2C, CD55, PRR16, NEURL3, CCDC63, SGO2, RETREG2, POLH,
POLR3E, F5, MIR155HG, BMPER, ISG20, EIF2B4, ENOX1, RAB1A, U2AF1, KANK1, MORF4L2, PSMD3, EEF2K, GREB1L, FXYD7, TEN1, ABHD5, SRSF10, PIGH, TMEM219, MTMR9, LENG1, TRAF3IP2, MRPS2, COX7B,
INTS3, EDAR, ANKRD39, ABCC10, HAAO, SPAST, ZSCAN12, PIGO, RPP40, PDGFRL, ZNF83, ABCD2, MYCBP, MARCHF7, EML5, FOXB1, CLUHP3, TFAP4, MIR1322, TIGD4, OTX2, ELAPOR2, PIR, DEF8, RAB12,
CSRNP3, ARF4, SSBP1, PCDHGA2, RNF216, HBQ1, F2R, BIRC2, CDKN2AIP, PIGF, CUL5, SLC2A11, LCN10, ANKRD10, AURKAIP1, GDE1, SRSF8, PTP4A1, BCAS4, SNORA17A, FAM225B, EOMES, ZNF140, CEBPA, SGSM3,
TRAM1L1, ANXA7, MYH7B, TMEM116, P4HA1, SAT1, CEP104, RBBP6, DNM1, EFHD1, TMEM179B, TRIOBP, TNIP2, MAP3K5, STARD3, ZNF416, TUBG1, TM2D3, CASTOR3P, ROR2, ADCYAP1, PFDN4, SLC35B4, ELOVL7, HNRNPUL1,
SERTAD2, MAPT, WFDC10A, PPP1CA, SBK2, YKT6, ZNF75D, DPY19L1, ASAH1, ANKRD63, ATXN1, PTH2R, RFFL, COX6C, CLPB, ARID5A, CD300A, PTPN9, ADPRS, RNU4ATAC, SGF29, CATSPER4, MICAL1, MNMIP1, ST6GALNAC5,
PIP5K1C, LRRC71, PTPRE, FYN, MIR449C, UNC79, PCGF5, ZC4H2, ZSCAN21, PTP4A2, MED17, RPL26L1, TCHP, RAPGEF3, ADAMTS9, ABCD4, TOMM6, GPR156, B3GLCT, TSFM, PBLD, CBLL1, HPD, ABI1, NRG2,
RRAGA, RHOT2, PRPF18, ACCS, NUDT17, PDXK, NUDCD2, CCR1, FAM199X, PRKAA1, MEST, SPTB, EXD3, MAP3K20, DAGLA, CCDC144BP, BOD1L1, SCO1, YTHDC2, KCNH1, NCOR1, CAD, TTPAL, ZBTB45, BUB3,
BACE2, KIF9-AS1, GFER, B4GALT3, SEC31A, FAM193B, FSD1L, MAT2A, HYCC1, FAM32A, MS4A15, GPRIN1, CCDC6, CSTF3, KAT6B, RSBN1L, REXO2, SRXN1, SPOCD1, ANKRD13D, CSPP1, MZT2B, EIF1B, CASP7, LRRC36,
LRRC20, BICDL3P, RNF215, NCBP2, ZNF674, ATMIN, CCND1, GALT, DOCK6, EP400, LRRC15, BTN2A1, TRAM1, TCTN3, ASF1A, ECI1, RGS20, NEDD4, CTNNA2, CDC73, USPL1, TGFB1, ANKRD6, RPL36, SNX16,
NPPC, COBLL1, PKHD1L1, MIS18BP1, BCL7C, PCCB, RAB6A, JAK2, TRIM3, MPPED2, GGACT, CCDC163, THOC5, ZBBX, DAZAP2, TRAPPC6A, NMU, FAF2, ZNF417, FRA10AC1, PLXNB3, TMT1B, MAML2, TMCO1, FAM133B,
WRNIP1, PPP6C, NCEH1, UNC5B, LINC00482, CCZ1B, AMIGO3, GPKOW, TOR2A, OMA1, GFM1, HMGN4, TAB1, COPS4, API5, GRIA4, MIR145, PCDHA10, BIRC3, NME1, MMP10, TIMCC, SAE1, CDC25B, AIF1L,
ZNF70, BCL2L1, LAMC3, IPO13, SYS1-DBNDD2, PRPF40B, YDJC, OXR1, FABP5, RND3, FRMD5, FBXL21P, P2RX4, PARM1, VGLL2, BDH2, THSD7A, PPIL6, TPPP3, SACK1D, MIR1281, DNAH11, UTP6, SVIL, EID2B,
HOOK2, TMEM65, PRSS48, THSD1P1, ADGRG3, HOXA5, KHK, CREM, BCRP2, DGAT2, AADAT, NDUFAF4, C2CD4A, ATXN7L1, FBXO47, SLC13A5, ESPL1, C1GALT1, DOC2GP, MSN, NUP43, FAM171A2, ZDHHC5, DCC, HINT3,
MIR100HG, SPATS2, ZNF23, ATN1, GLIPR1L2, PXK, CACNG7, ARL8B, CERCAM, PAFAH2, GNAI1, TPST1, HBEGF, XYLB, RPL38, MKNK2, DNAJC11, GTF2I, PPP1CB, FDX1, ZNF670, FBXW5, HAX1, ZNF765, P3H2,
MIR663A, CLDN1, TMEM134, TAF12, FAM234B, HNRNPLL, IER3, CLOCK, RSF1, NCOA4, SEMA3G, SLC31A2, TMEM221, ZNF761, IFT46, NR2C1, PELI2, CASP3, ZNF576, FBXO42, ZNF268, ST3GAL5, SLC30A4, TMEM192, CAPN5,
TTC5, RABGGTA, TPR, FAM162A, ADCY1, RFK, ANKRD2, GNPDA2, KMT5A, CCDC88A, ARHGAP40, TEN1-CDK3, DTWD2, CAMTA2, ALDH7A1, PRPSAP1, GYG1, BTBD18, UBE2L6, UQCRC1, SNHG20, SNORD111B, TEX261, CALB2, SCAF11,
GMFB, TONSL, TRAF6, CIB2, GPR160, FUCA1, MOV10, DPYSL3, RASGEF1C, HSBP1L1, ALG5, ZNF419, CA13, ZNF527, DFFB, CIAO3, SLC25A5-AS1, MCM10, ZNF554, CRBN, STEAP1B, CDKN2A, HTR1E, DET1, THOC2,
LEO1, SYCE3, CHRNA7, PCDHGA12, PODNL1, ABR, MAPK1IP1L, SULF2, ITGA1, CFAP251, OSBPL7, BNIP1, RRS1, UBFD1, OCRL, NR6A1, SPECC1, SCNN1G, NOM1, SYCP2L, DYNLL1, COG2, SEC62, CCDC7, ABHD8,
CDK17, MAP2, SNHG7, PCNA, MATK, MOGS, ZNF555, B9D1, CDH9, UBXN4, DPP8, ZNF3, EXOSC1, MTHFD1L, TNFSF12, GRM1, MRPS33, IFFO1, CBR4, MYCBPAP, MAP4K4, CCDC149, DNMBP, COG3, ARV1,
HSPH1, ANKRD52, TMC4, FLT3LG, PLPP6, MYO1B, RRP12, ZNF114, TSSK6, PAK1, LBX2, JADE1, FBXO4, GSTM1, EID2, PCDHGA6, MBD1, TPGS2, MIR152, POLR2J3, AGFG1, SCAF8, AHCY, NDUFB7, MPP2,
SLCO4C1, BAK1, CCDC148, TP53I11, NUP107, MAPKBP1, METTL5, APOO, FAM120A, SUPT3H, ALOXE3, FAM225A, GCHFR, AOX1, SLC37A4, MIR3185, IBA57, THAP8, RNF146, SGTA, LAMA2, MIR2277, PRIM1, SCAI, VPS36,
DIRC3, PSMC3IP, ALDH3A2, ZFC3H1, TLCD5, MARVELD2, PGM2, MB21D2, NPHP4, RPRM, IRAK2, BMP1, CD274, GUSBP4, SYN3, KRTCAP3, ARHGAP22, BPTF, OLFML3, POLR2D, YJU2, MAP4K2, ARPC3, LAMA3, CYRIB,
PXYLP1, PTPRU, SLC9A8, SNAR-I, ZNF337, PCGF6, MN1, RNF123, FAM111A, CARM1, GPAT4, RUFY4, EDN2, TUBB2A, RNF39, CAND1, ZNF835, C1QL4, ANAPC2, GOLPH3L, TNFRSF21, HSPA2, PHLDA1, TMEM135, TIMP2,
RRP1, SLC16A9, SH3BGRL3, SLC48A1, PANK2, ROM1, HMSD, NRIP2, ATP6V1G2, HLCS, GADL1, IQGAP2, GAB1, CFAP58, MIPEP, POLR2H, UBTD2, FYTTD1, LRRC75A, SPATS2L, SLC25A18, RIOK1, LRRTM3, SWAP70, PPP4R2,
CRACR2A, STAMBPL1, AP2A2, TWSG1, TMED1, ETS2, ACTL8, PLA2G3, FOXA3, ATP10D, EIF1B-AS1, MIR138-1, IZUMO4, AKAP1, NSMCE1, KNL1, PLEKHJ1, SLC38A11, FANCI, PRAME, RSPH3, GRIK4, TLL2, TMEM106C, MTFP1,
EXT2, GALK1, BARX2, SLC5A10, LIN7B, IL12A, DHRS4, SMCP, SMTNL2, BBS5, SLC25A44, ZCCHC14, ZNF346, CSTF2, BICRA, COQ10B, RPGR, EPRS1, TMED3, TMEM105, ASNS, P2RY2, TMX4, TK1, POFUT3,
WIPF2, HIBCH, CCDC142, USP38, RAB32, ENOSF1, ARSA, ERMN, POLR3A, RAB2B, ZNF594, MESTIT1, MRPL38, KAT2B, IL6ST, ATG16L1, PCDH15, ZC3H7A, HADHA, PCDHB5, TLR6, NFU1, RIMS1, ZNF600, MAU2,
PSMD8, H4C4, MAN2A1, JRK, BPGM, DPH2, ATXN3, SLC25A51, POLR2J4, SGPL1, FRMD4B, CGB2, THUMPD1, ALKBH4, MACROH2A2, HGF, WDFY3-AS2, HSPA4L, LIN54, HAUS6, ZBTB11, PDCL3, TADA1, VPS13A, PCDHGA4,
TNFSF12-TNFSF13, DHRS13, PPP2CB, SETDB1, MAN2C1, SLC30A5, TMED8, ACBD7, DUSP11, RPL24, SLC38A4, IGSF9, TRAPPC5, EHD3, AFF1, CLUL1, BCL2L13, AGBL3, RBM15B, GSTA4, PCDHA12, STXBP3, SCO2, CSK, RP1L1,
ZNF25, FAM8A1, POLR2C, LPIN3, COMMD6, SLITRK6, SDC1, PDS5B, FNDC1, GALNT14, FADS1, JDP2, KCNV1, NUDT3, CCDC59, EARS2, MED11, ANKIB1, FAM43A, SNAPIN, CYB5R4, OAT, ZCCHC9, TRPT1, RNF7,
GSTZ1, IL1RAP, KCNA4, FBXO34, CEMIP2, SLC46A3, CPT1B, NEFL, DDX18, ZNF804B, TSSK3, NIPAL3, CABP1, SLAIN2, GLTP, LMOD1, BECN1, CPNE4, HS1BP3, SNX7, BRAT1, MT1DP, TAFA2, ZNF841, PRCD,
ESS2, KRTAP1-1, SCRN2, CHGB, POLR2J, FA2H, MTDH, EHD1, PDE4A, SCN3A, ZNHIT6, MND1, SLC25A38, PIK3IP1, IGF1R, TP53BP1, HYAL3, SNX10, BAG1, BYSL, SOCS5, COIL, TRAPPC11, TRAPPC3, LOH12CR2,
ANAPC7, ARRB1, PAK6, UFL1, DDX46, NFE2, FIBCD1, TSC2, TBC1D2, FNTB, PRKCG, PLPPR5, EML3, RNF141, IFT38, ATAD1, SLC25A37, OR2L13, PARP1, SNORD1C, MAP7, THYN1, DAB2, MMAA, AXDND1,
NDC1, HCG11, TFPI2, JADE2, FGD6, ADAM17, GPX8, HYCC2, RP9, ARPP19, ACAD8, MIR3188, VEZT, SYS1, MRM3, CHST11, ADD2, STAG1, NAPB, AFMID, VPS25, GATAD1, DGKD, NEXMIF, SPSB4,
PPP1R21, ZCCHC4, RBPJL, SHC4, ZFP36L1, ANP32B, NLE1, NOL9, UNC5C, SNHG11, ITPR2, XPO5, CRISPLD1, ARHGEF16, AGO1, CLCF1, GAL3ST4, CDK8, FBLN1, SELENOT, KCNC1, DDX20, IRF9, MB, WRAP73,
PLAAT4, ARHGAP24, NDUFB11, SPRYD4, SRRM3, ADCK5, NTS, ZNF605, SPEF1, ZNF772, GHITM, RANGAP1, DBNDD1, RSAD1, TOMM7, DNLZ, LAMTOR1, SIRT3, RUSC2, ZDHHC16, SCN2A, NCKAP1, PDZD9, SAMD10, TBPL2,
PABPC4, BMPR1B, PRR14, NOL11, TBX6, GLOD5, FAM3C, NFKBIL1, CLDN6, TLR1, CHCHD5, FBXL7, ARL4A, TPTE2P1, FBXO43, STAM2, PSMB7, MOB3B, GLOD4, ILF2, ABCA15P, SV2B, FTSJ3, ANKRD46, ACOT13,
CCZ1, SH3RF1, FAM124A, UTP23, RNF216P1, DHRS7, NOC3L, USP15, STYK1, ZNF701, CD80, SLC60A2, TRIB3, SH3PXD2A, HSDL1, ZNF607, ZNF589, INKA2, TMOD4, RBM10, ROR1, KLHDC9, KRI1, CORO1C, COMMD2,
FASN, KCNH4, EXD1, RGPD5, NUCKS1, POU2F1, UBL7, BRWD1, CTR9, LXN, LINC00466, FAM50B, IDI2-AS1, CUX1, FRAS1, NTRK1, CAB39, HAPLN2, LDB1, SNRNP40, CELF1, TMEM184A, OPA1, TRA2B, GAPVD1,
ANKRD31, FARP1, DENND6B, CASP2, TARS2, TIAM1, SLC13A2, ZNF883, DCTN1, RBM19, PARP3, MRPL12, CCNT1, CELF5, PABIR1, PCDHB13, MARCHF3, MAP2K7, PRDX5, PLCXD2, STEAP2, RHOJ, CYP51A1, RAX, SLC2A8,
INSIG2, TBC1D14, SNORD50B, TMEM18, ANO3, MYH10, RNF150, LAMB2, MOB3A, POLR1F, ANXA2P2, CCNL2, ZDHHC18, SNORD115-47, SLC4A9, AQP3, TUBBP5, NXN, SEMA5B, PSD3, ABCA2, RPLP0, PRKAB2, RPL22L1, PSMD6,
TTYH1, BATF2, UBE2E1, TBPL1, SMARCC2, WDR19, SRP9, AP4E1, CHD9, PSMG2, TPTE2P6, HADHB, CELF2, KHDRBS3, SUGT1, DHX8, GRK4, RPL29, LRRC59, GALNT16, RBM5-AS1, MRPL17, ATAD2B, ZNF843, NME1-NME2,
VPS8, LRRC4C, LINC00254, XKR5, CPNE3, ZNF559, BBS1, KRTCAP2, POLM, ZCCHC17, DDX6, HMOX1, GDF15, NCSTN, ITGA6, RAB3IP
